PWP1
Homo sapiens, Harmonizome dataset Pathway Commons Protein-Protein Interactions

PWP1 homolog (S. cerevisiae).  (NCBI Entrez Gene Database, 11137)

Link: http://www.ncbi.nlm.nih.gov/gene/11137
Set type: interacting protein
Association: protein-protein associations from low-throughput or high-throughput protein-protein interaction data
Measurement: association by data aggregation

Genes (1138):
ARAP1, RPL19, ELAVL1, KDM1A, FBL, HNRNPUL1, TTC21B, RPL29, MIF, ORC2, COIL, HELLS, MAP1B, NAP1L4, CPSF1, RPL10, GATAD2B, SNRPD3, YBX3, SEPTIN9, NACA, CUL3, RPLP0, HSPA1L, OXSR1,
KRT82, CAPZA1, TRIP12, SART1, HACD3, RPS10, KRT85, DMAP1, PRPF6, C1QBP, COPA, ANXA1, PSPC1, DYNC1H1, YTHDF2, PARP4, PRMT1, TRIP13, BCL2L2-PABPN1, RPS24, RIF1, CIRBP, RAB1A, ORC3, LIN28A,
EIF3H, FNIP1, RBBP6, CAPZB, SETX, TUBA1C, CSK, EXOSC9, MED17, PSMC6, PRPF39, KRT1, HSPA1B, SERPINB13, RFC4, KRT24, ALDH2, SHROOM3, ANXA7, RPS4X, HSPA8, NUP210, SRP68, SPTBN1, RBM39,
EPS15L1, TAOK1, RPL23, RPS15A, STIP1, PTBP1, KPNB1, RPS6KA4, PAK4, FLNA, RCN2, TEFM, GSDME, ACAT1, GUCY2F, STAU1, ALDH9A1, F7, PAXIP1, DSG4, INTS1, WDR5, TUBB4B, KRT2, KRT14,
DAP3, RTRAF, CUL1, RPS6, RSL1D1, SDHB, RRS1, ACIN1, ANLN, EXOSC6, PKP1, AURKA, H2BC12L, RPS9, MYH14, GARS1, GATAD2A, COPB1, MKI67, CCNT1, UBE2Q1, PGAM2, EIF5A, SNRPE, HSPB1,
HP1BP3, PTCD3, WDR45B, RAE1, PUF60, U2AF2, SNRPF, CLIC1, HSPH1, NOP56, UBL4A, MDN1, ATP6V1G2, EIF2S3, SF3B3, TENM3, RPN1, GYG1, GTF3C3, PSG2, CBS, DUT, SMARCB1, TBC1D2B, CCT6A,
EEF1A2, ARF1, DOCK1, BTAF1, NEBL, DDX46, RBM4B, SMCHD1, TLN1, SNRPB, TAF15, NIBAN2, IGF2BP1, DHX30, IPO5, KPNA1, DHX36, ZNF512B, RFC3, CSTF3, RANGAP1, DDX19A, MATR3, KRT5, RPL36,
SOX2, DOK1, YWHAB, SEC24A, ANAPC1, RBM45, DSP, BUB1, NIP7, WDR77, RAB15, LRRC59, EIF3G, AQR, SMARCA5, HNRNPA1, CGN, EPRS1, S100A9, RAB3GAP2, TIMM50, TSR2, H1-2, LETM2, PRDX6,
ARFGEF2, POLR2E, RPS25, ANXA4, DLST, RPL28, BAG4, SLK, NR2C2, DCTN2, CTSD, KRT6C, CAPG, AGL, PYGL, NOP2, RPS27L, PABPC4, TF, METTL13, KIF2C, NKRF, RPS19, PRKCZ, NSMAF,
GEMIN4, STAG1, API5, MIDEAS, FASN, SEC24B, NUDC, DDX27, CAD, CHTOP, IMPDH2, FAU, KRT71, POLR2A, RBBP4, AFG2B, GULP1, MAX, RTCB, RBMXL2, THOC2, RING1, RBM14, FANCI, NOC3L,
ATG7, GPC4, RIOK1, LIMA1, SAMHD1, EEF1A1, NELFCD, RPL36AL, TSG101, PRRC2C, TUFM, CTNNA1, KRT16, QPCT, DSC2, APP, SEC23A, CPSF2, CDK9, PLS3, ACTB, HNRNPR, HLTF, PHB1, PLOD1,
ZC3HAV1, NCBP1, KARS1, DRG1, PRPF38B, AZGP1, H4C6, CDC23, MVP, SRSF3, AHSA1, HSP90AA1, NRF1, AHCY, MTA2, ZNF510, STRAP, MYBBP1A, MCM3, NSUN5, RPS5, HNRNPA0, DLAT, RAD50, SEPTIN7,
PARVB, PSMB1, AAK1, PELP1, ZSWIM9, ESR2, ARHGEF2, LRRC47, PRDX1, C8orf33, ZNF326, CDK3, NCAPG, CKB, TAF9, NBR1, NUDT16L1, TMEM160, PSMD2, GRSF1, FTO, NFKB1, HPRT1, HNRNPDL, CDK4,
G3BP1, RPL27, SNRNP70, ATP5F1C, EXOC2, RPL8, KIF11, NEK9, PPIA, SMARCD1, MYH13, SFN, TGM3, KEAP1, PSMB2, BRIX1, BCAS2, CLTC, PRDX3, VPS33B, UCHL5, CCT3, HYOU1, SLC25A3, CKAP5,
SNRPD1, HIRA, CCT2, PURA, RPS2, ZC3HAV1L, MCCC2, THRAP3, CNN3, HSPA6, NUP214, RPS11, RPS14, MORF4L1, ZC3H4, NCOR1, MYO1D, PDXK, SFPQ, POLD1, GM2A, SRRM1, SSR4, KMT2D, GMPPA,
KPNA2, PSMC1, CPSF6, RPL22, SMARCC1, WDR18, TMC1, ZNF638, ARCN1, PCMT1, KRT76, ABCF1, RANBP6, SEMG2, SMARCC2, PUM2, NOM1, WDFY3, NDC80, ACTBL2, GART, CYP4Z2P, GTF3C4, DIDO1, TUBA3E,
ABCF3, POLR1C, TRUB1, RAD21, SMC4, STK31, RPS26, PLRG1, PICALM, COPS6, PBRM1, DHX57, DDX39A, SRP19, HADHB, TOX4, RPL3, EIF2AK2, SNRPC, YY1, NXF1, RPL12, SYNCRIP, RPLP2, LGALS7B,
POLR1A, NUDT21, RPL24, LARP1, WIZ, SNRNP40, HIP1R, GNA14, RDX, RPL7, NSF, PCBP2, RPL13A, MSH2, WDR11, ETV6, PFKM, MLLT1, RBM34, RACGAP1, ZFR, NR2F2, HOXA3, EXOSC2, EXOC4,
RRP1, AMPD1, MSH6, HLA-B, HNRNPD, PGK1, SERPINB3, UBA5, AP3B1, DYNC1LI1, ENO1, HSPA4L, SRSF5, ACOX1, RPL37A, DDX21, RPS20, NCOA7, HNRNPM, WNK4, CDC73, SENP3, MBD3, GCN1, RPS3,
GTF2I, CCT5, POGZ, CSTB, ACTN1, SPOUT1, MRPS22, YAE1, KRT6B, DNM1L, FUS, PSMD3, NUP37, NFYA, RPL13, DOCK2, ESR1, UBN1, H2BC13, HNRNPA2B1, MPP2, TTBK2, HSD17B10, GABARAP, TWF1,
FUBP1, NUP153, CCT8, TGM1, DNAAF4, HAT1, CHD8, FERMT1, ACTR1A, TMPO, HDAC2, CNOT1, MAP2K7, NAT10, ACADM, TUBB, KRT75, NEFH, MOV10, COA6, ACTA2, EIF3E, U2AF1, LRWD1, MLKL,
DOK6, RBMX, PPP1CA, LANCL1, POLR1E, CLP1, SEC31B, PIP, GNL3, SMN2, HNRNPF, RPS13, PSMA6, UPF1, RNMT, LDHA, DDX1, SCYL2, WDR62, AKAP8, ARF4, TUBGCP2, NCOA3, RBM10, CDK1,
NACC1, TRA2A, NPM1, AIFM1, CDSN, CHD1L, EZR, TAGLN2, PLEC, ANXA2, CALML5, INTS3, SDHA, RPL6, PPP1CC, UPF2, CTTN, DHX8, S100A8, EXOSC4, POM121, ATG3, C18orf32, TTK, ATG16L1,
MCM5, FTSJ3, EFTUD2, SRSF2, GAR1, PDCD6, NBN, AP1B1, PDHB, SF3B4, PRKDC, NOLC1, SHOC2, LRRC40, YBX1, ACTL6A, IQGAP1, DDX39B, CPT1A, CRKL, KRT6A, NUP155, COXFA4, RPS7, RPS8,
GFAP, UBA52, RPF2, GPI, CWC15, CSTA, RBBP5, RPS6KB2, KRT9, TMED10, RPS18, PRPF19, VPS41, EPS8L2, NCOR2, COPB2, PPP2R2B, YWHAQ, RNF2, PDLIM7, TBC1D15, KCNH2, DEPDC7, PPP2R1A, TNRC6B,
PAIP2, H2BC21, AGO2, HSPA5, PSMC4, ATG4B, EBNA1BP2, RAB7A, FEN1, TEX10, DNAJA1, MARS1, CPSF7, ILF3, MYH7, PACS1, LRRC15, DDX24, EEF1G, SRSF7, TRIM21, APBB1IP, ARID1A, SEH1L, NME1,
DDX23, SMC2, MRE11, PIK3R4, RPL4, SMC3, UBE2M, U2SURP, PPP2R1B, PSMD11, KRT31, NONO, RFC1, RANBP2, NIPSNAP2, SEC23B, RBM17, DPF2, CPNE3, FLG2, SRSF11, PSMD13, XPO6, MORF4L2, EIF2S2,
PSMD12, DDX5, DDA1, CLTCL1, EWSR1, THOC6, RPS23, RPL5, HSPA9, EHD1, RPS17, DAZAP1, PRDX4, PSMC2, HNRNPAB, CPSF3, EXOSC10, TFG, SRSF1, PCBP1, SURF6, SUGT1, BCKDHA, USP48, SMARCA2,
NUP88, HADHA, MRPS15, NCAPD2, IGF2BP3, PDIA3, HDLBP, RO60, CTPS1, EEFSEC, COPG1, GTPBP4, MAGED2, TUBB3, PRDX2, TAF1, NFIC, HDAC1, TUBG1, RPL26L1, SUPV3L1, SPTBN2, WDR33, RIMS2, SF3A1,
HNRNPK, SMARCAD1, RCBTB1, PHGDH, GTF3C2, YTHDC2, PARVA, ARHGEF1, PPP3CB, ETF1, PCBD1, AFG2A, GABARAPL1, FLCN, PPA1, DOK7, NIPSNAP1, CNTRL, MYH4, EPDR1, RPLP1, PKP3, NIPBL, YWHAZ, LSM2,
UBR3, EIF5A2, DDX42, DDB1, CCT7, CALR, SERPINH1, PSME3, RAB33B, PTPN23, HNRNPH2, SMURF1, HSD17B4, FIP1L1, MED4, POF1B, MYO15B, CHD4, CDC27, SERPINB4, PRKCI, RPL31, MED1, TRIM28, RBBP7,
ANKFY1, DDX19B, PRKAA1, INTS13, CFL1, DGAT2L7P, GSN, ENAH, PPRC1, COPS3, HNRNPC, ZFP91, RPL21, RAB39A, MLH1, ACSM2B, RCOR1, SMARCE1, IGKV1-5, DNAJB1, NUF2, KBTBD6, HSPA4, PRPH, COPG2,
DDX17, GCC2, APOBEC3B, SNRPD2, TAF12, RFC2, TBL1XR1, RUVBL1, HNRNPCL1, CTSA, PRPF40A, XRCC5, PAICS, PRKAG1, BCLAF1, RAB11FIP5, RPL17, BUB3, XRN2, HBS1L, SUPT16H, TIA1, H1-0, KRT80, SNRPA,
IGHG2, RBM28, PDIA6, ALB, BAZ1A, IGHM, SSB, FYTTD1, ENO2, DDX41, MTHFD1, GRWD1, DDX3X, DNAJC13, EXOC1, CSE1L, ACTR2, FXR2, HNRNPH1, TSR1, ATP5MG, ATP5F1A, SRP54, TUBB2A, AGO1,
COPS5, ATM, LIN7A, OLA1, NRIP1, DSG1, TARDBP, KRT4, CARM1, EHD4, MAP2K2, KRT78, HSPA7, EIF6, TUBB1, TUBA4A, CCNB1, LDLRAP1, AURKB, MYH7B, SYMPK, SSBP1, PRMT5, EIF2A, VRK1,
LUC7L2, RBM15, FAM91A1, LGMN, IGF2BP2, PFKP, BUB1B, VMAC, NELFB, PSMC5, EIF3I, KRT3, SNUPN, IPO9, SRSF6, UNC45A, RUVBL2, H2AZ2, IK, H1-10, HTATSF1, PDCD6IP, BLM, SNRNP27, MYL6,
RPS16, CDC5L, GABARAPL2, KHSRP, SRRT, RPL34, NEDD8, CHERP, ILF2, JUP, RPL7A, SF3B2, UBC, TXN, RPTN, BCL7C, NUDT1, STBD1, S100A16, GPC6, ECH1, SPTAN1, RRP1B, EEF1B2, WBP2,
RPL10L, RPL7L1, CYP2C8, DHX9, ATP5F1B, CCT4, KTI12, SND1, EXOC3, FHOD1, XRCC6, ANK2, NIF3L1, S100A11, LAS1L, PPP2CA, TUT4, BZW2, PABPC1, EXOC7, PKM, BZW1, PLOD3, CHEK1, DHX15,
PSMC3, ATRX, KIF21A, TRAP1, SLC25A6, PEBP1, INTS12, KIF27, ATP1A2, G3BP2, DKC1, RRP12, GLA, MYO1C, CANX, EEF2, UNC80, ALYREF, RPL11, HSPD1, RBM4, CBR3, RPL30, RPL15, VTN,
CPSF4, GSTP1, DYNC1LI2, RFC5, SNW1, HSP90AB1, TPI1, MTPN, RPL18, BABAM1, CKAP4, VASP, EIF2S1, PLK1, MYH9, ACACA, SRP14, SNRNP200, ATR, DCTN1, SQSTM1, CAT, MAP2K3, TIAL1, HNRNPL,
DNM2, FMR1, HSP90B1, PFN1, TOP1, RCC2, HSP90AA2P, DLD, ARF5, LGALS3BP, PAK1, HSPE1, DBN1, VSIG8, CHD7, KANK2, KIFBP, TUBGCP3, EPPK1, RPL18A, TRIM45, KRT13, HNRNPH3, HSPA12A, KRT10,
PHB2, KRT77, USP39, MTREX, ARG1, H2AC4, EIF4A1, MYLK2, YWHAE, LMNA, SRP72, SF3B1, VDAC2, NCAPH, IRGQ, SRSF4, DIAPH1, KRT17, TSLIG3A, EIF4G2, ILK, DCD, ROCK2, CDKN2AIP, NEDD4,
LACTB, PURB, LLGL1, RPL23A, SERBP1, ALDOC, PCF11, GTF3C5, HNF4A, DDOST, GAPDH, CDK12, ADNP, RALY, ZC3H18, MDH2, PFN2, EXOSC1, NR2F6, SMC1A, KRT33B, GTF3C1, CUL4A, HSDL2, SEC24C,
KRT35, SERPINB2, KYAT3, ATP5PO, SRRM2, LAMB1, EXOSC3, P4HB, DDX50, AHNAK, DNAJC10, AAMP, EIF4A3, UBE2N, PSMD1, PRH2, SNRPB2, ALDH3A2, SMARCA4, KIF4A, MYC, MAD1L1, PNN, DIAPH3, SNRPG,
CHD3, PKN2, CDC16, FLNB, LYAR, CAND1, BAIAP2L1, RAD18, VIM, SF3A3, HNRNPU, IARS1, BRD8, GSPT1, KHDRBS1, POFUT2, WAPL, POLE, TCP1, PSMB5, PRPF8, LIMS1, EIF5B, EXOC5, NUCLEOLIN,
RPL10A, STRBP, HNRNPA3, SIRT7, GYS1, THOC1, PABPN1, SRSF10, RPL35A, SLC25A5, RPL14, NAP1L1, EIF3L
